# PMC8668154-NIHMS1759313-supplement-4.xlsx-FASTED H4K12bhb Only TA up-Unnamed 1

Organism: Homo sapiens
Source: Enrichr library Rummagene signatures
Set type: gene sets mined from supplementary tables of open-access papers
Resource: https://rummagene.com/

Labelled up (13):
PGM3, SLC27A2, DHRS4L2, FUT1, HSD17B4, SYNGR1, CAT, DHRS4, DHRS4L1, TEF, ACAD11, SLC26A3, AQP11

Study: PMC8668154
